ZFP14 (ZFP14 zinc finger protein)
Homo sapiens, ChEA3 tissue library, upper GI

Content: genes co-expressed with the factor in samples of this tissue

Co-expressed genes (300):
HBS1L, LSM3P4, RP13-177J6.3, ANP32CP, RPS20P1, RP11-82O19.2, RP3-348I23.3, KRT8P37, DDX3P1, ADAM3B, CTD-2311A18.1, CIMIP6, PROP1, RPL39P38, RP11-173A6.2, GABRR1, TSACC, MCIDAS, EFL1P1, AC010091.1, PPIAP14, KRT8P45, RPS17P5, RPL6P30, RP11-333A23.1,
RP11-561B11.1, OLIG1, RP11-215P8.1, RP11-886H22.1, RERGL, LYG1, ACSM1, ZBTB42, ZNF446, AC007365.4, RP11-458I7.1, CD7, BTBD8, ANKRD37, ANO3, S100A11, SGCG, STOML3, PNKDP1, RP11-377D9.1, METTL18, COA5, LRRC74B, CD19, ALG14,
RP11-820K3.2, IFT22, POLR2I, TEKT4, ANKS4B, NME6, CEP97, ZNF699, PUSL1, LRRIQ3, ZNF471, MRPL54, CCDC192, CFHR3, ZNHIT3, TPO, FANK1, CDC26, PARP15, AC069513.1, GOLGA6L22, ZDHHC24, UPK1B, CCNO, PPOX,
PIERCE1, EFCAB11, MRPS11, ACVR1B, ADAT1, SERF2, PCBD2, WDR38, PNPLA4, MPHOSPH9, ANKRD45, DNAJC24, UCP2, CLN5, SLC22A11, TLL2, MMACHC, AC110926.4, CCDC144A, LRRC26, COX5B, C11orf97, AC092798.2, CCDC122, FGF5,
ZNF37A, RP11-331G2.6, NPNT, PINLYP, ORC6, TRIM60, CBR4, CCDC169, PNMA2, IRF7, SHISA9, HINT2, LSM7, ABCG5, MICOS10, ORC4, ANAPC10, ADAMTSL3, BSCL2, SGCB, SYT5, ATP5ME, ZNF382, ATP5MC2, NRIP2,
TSLIG3C, TCAF2, AC073333.1, AC008072.1, ALPK1, POLR2K, AP3B2, MRPL18, ARLN, CIROZ, RPL31P52, WDR17, DRC8, DPY30, DCDC2, WNK3, SRGAP3, CHCHD1, GPR37L1, PPP5D1P, MAP3K19, HERC2P4, BPHL, MAB21L3, NDUFB6,
WHAMMP2, WDR59, RSPH9, CEP43, TPH2, NDUFA5, HTN1, KYNU, DNAAF3, NME7, MRPS33, CHD6, TECRP1, HLA-DQA1, METTL21A, FAM228B, CYP3A43, SPATA6L, RNF214, BCKDHA, TRAPPC3L, FCRL5, C19orf33, CFAP54, DEUP1,
NWD2, ZNF396, CYB5A, TCTN1, POC1A, RPL41, CFAP251, GPCPD1, EIF3K, ASB3, BCL11A, B9D2, SRP14, AC145212.1, FOXL2NB, FBXO15, SELENOH, KLF8, DDHD1, UQCR11, RAB39B, ZC3H11D, RSPH10B2, CCDC30, ARHGDIG,
EEF1B2P6, NXPE3, HTR1F, NDUFC2, RASL10A, DNAI7, MRPS21, CCDC9, IQCJ, CYB5R5, ZDHHC15, FTLP10, RP11-467J12.4, ZNF785, MLLT3, BLZF1, POTEC, ART3, IMMP1L, ATP5MF, SPAG7, ASXL3, ABHD12B, ETHE1, KLRD1,
ACSM2B, NIT2, DEPDC4, CAMSAP3, TOGARAM2, MTARC1, TFPI, TTC7B, ZNF37BP, TTC6, MOGAT3, PPIL3, RNF111, SYNGR1, NDUFA13, DMAC1, HHLA1, KCNIP4, RPL18AP8, FZD3, SPATA18, ZNF738, GABARAP, CMC1, GNRHR2,
TMEM213, CDKL5, UQCRB, OR4F13P, CDKL1, CASP14, ZNF44, CEP89, SAG, TXNDC15, DPH6, HYKK, TOMM5, GBP4, DDT, WDR25, CLDN22, PRR7, CYSLTR1, UBL5, PATE4, RPL37A, NDUFB2, CAPSL, TUBB1,
TRNAU1AP, ANKRD65, ADAMTS16, RUFY2, HNRNPA1P40, CTC-512J14.5, NDUFS6, RP11-347C12.1, NCMAP, CFAP69, SYT11, BCO2, MALSU1, MORN2, FAXC, SNU13, DNAJC4, ARHGAP28, FHIT, MIF, RPGRIP1L, AP002962.1, ZNG1C, MT-ND3, MIPOL1
